Heteractis magnifica: curated Gene Ontology annotations
Source: UniProt-GOA
Evidence codes: EXP inferred from experiment; IDA direct assay; ISS sequence or structural similarity

extracellular region (cellular component, GO:0005576)
- P58690 (Magnificalysin II): located in, ISS
- Q9U6X1 (DELTA-stichotoxin-Hmg2a): located in, ISS
- P0DMX2 (DELTA-stichotoxin-Hmg2b): located in, ISS
- P01534 (Delta-stichotoxin-Hmg4a): located in, EXP PMID:2879552; located in, EXP PMID:2412579
- P58689 (Magnificalysin I): located in, ISS
- P08380 (Delta-stichotoxin-Hmg4b): located in, EXP PMID:2885222
- P0DRI4 (Pi-stichotoxin-Hmg5c): located in, EXP PMID:36287966
- A0A3G2FQK2 (PI-stichotoxin-Hmg3d): located in, ISS
- P39088 (Hemolytic toxin): located in, ISS
- C0HM68 (Pi/alpha-stichotoxin-Hmg5b): located in, EXP PMID:37235375; located in, IDA PMID:36287966
- C0HLS4 (Pi-stichotoxin-Hmg5a): located in, IDA PMID:36287966

nematocyst (cellular component, GO:0042151)
- P58690: located in, ISS
- Q9U6X1: located in, ISS
- P0DMX2: located in, ISS
- P58689: located in, ISS
- A0A3G2FQK2: located in, ISS
- P39088: located in, ISS
- C0HM68: located in, IDA PMID:36287966
- C0HLS4: located in, IDA PMID:36287966

acetylcholine receptor activator activity (molecular function, GO:0030549)
- C0HM68: enables, IDA PMID:36287966

sodium channel inhibitor activity (molecular function, GO:0019871)
- C0HLS4: enables, IDA PMID:36287966

toxin activity (molecular function, GO:0090729)
- C0HM68: enables, IDA in interaction with taxon 9606 PMID:36287966
- C0HLS4: enables, IDA in interaction with taxon 10116 PMID:36287966
